# cellular response to magnesium ion

Organism: Gallus gallus
Source: Gene Ontology annotations
Aspect: biological process
Evidence codes: IEA electronic annotation; IGI genetic interaction

Any process that results in a change in state or activity of a cell (in terms of movement, secretion, enzyme production, gene expression, etc.) as a result of a magnesium ion stimulus.

Genes annotated directly (3):
- FBP1 (fructose-bisphosphatase 1): involved in, IEA
- KCNA1 (potassium voltage-gated channel subfamily A member 1): involved in, IEA
- SLC41A1 (solute carrier family 41 member 1): involved in, IGI with UniProtKB:E1BYV3 PMID:21696366; IEA

Identifier: GO:0071286
Parent terms: is a response to magnesium ion; is a cellular response to metal ion
